Organism: Homo sapiens
Source: DGIdb

Targets (15):
- CYP1A2 (cytochrome P450 family 1 subfamily A member 2): DTC
- CBX1 (chromobox 1): DTC
- MAPT (microtubule associated protein tau): DTC
- GMNN (geminin DNA replication inhibitor): DTC
- MPHOSPH8 (M-phase phosphoprotein 8): DTC
- THPO (thrombopoietin): DTC
- EHMT2 (euchromatic histone lysine methyltransferase 2): DTC
- RGS4 (regulator of G protein signaling 4): DTC
- ALDH1A1 (aldehyde dehydrogenase 1 family member A1): DTC
- MTOR (mechanistic target of rapamycin kinase): DTC
- USP1 (ubiquitin specific peptidase 1): DTC
- CYP2C9 (cytochrome P450 family 2 subfamily C member 9): DTC
- PLK1 (polo like kinase 1): DTC
- HSD17B10 (hydroxysteroid 17-beta dehydrogenase 10): DTC
- VDR (vitamin D receptor): DTC

Compound: 3,4-DICHLOROISOCOUMARIN
